# oligosaccharyltransferase complex (GO:0008250)

Organism: Homo sapiens
Source: miEAA, GO Annotations indirect mature

microRNAs (209):
hsa-miR-4519, hsa-miR-124-3p, hsa-miR-3616-3p, hsa-miR-302d-3p, hsa-miR-4294, hsa-miR-519a-3p, hsa-miR-6817-5p, hsa-miR-128-3p, hsa-miR-4769-3p, hsa-miR-4716-5p, hsa-miR-6812-3p, hsa-miR-22-3p, hsa-miR-548aj-5p, hsa-miR-4295, hsa-miR-135b-3p, hsa-miR-1289, hsa-miR-101-3p, hsa-miR-940, hsa-miR-548aw, hsa-miR-323a-5p, hsa-miR-6501-5p, hsa-miR-328-3p, hsa-miR-4692, hsa-miR-4281, hsa-miR-6825-5p,
hsa-miR-519c-3p, hsa-miR-4514, hsa-miR-615-3p, hsa-miR-4669, hsa-miR-139-5p, hsa-miR-4446-3p, hsa-miR-6501-3p, hsa-miR-1229-3p, hsa-miR-4713-5p, hsa-miR-665, hsa-miR-539-5p, hsa-miR-664b-5p, hsa-miR-7152-5p, hsa-miR-6883-5p, hsa-miR-3649, hsa-miR-23a-3p, hsa-miR-3944-5p, hsa-miR-3202, hsa-miR-3652, hsa-miR-26b-5p, hsa-miR-519b-3p, hsa-miR-5586-5p, hsa-miR-301b-3p, hsa-miR-122-5p, hsa-miR-19b-3p,
hsa-miR-520a-3p, hsa-miR-4534, hsa-miR-133a-3p, hsa-miR-188-3p, hsa-miR-4797-5p, hsa-miR-4680-5p, hsa-miR-4645-5p, hsa-miR-454-3p, hsa-miR-30d-5p, hsa-miR-1249-5p, hsa-miR-5688, hsa-miR-144-3p, hsa-miR-3185, hsa-miR-1202, hsa-miR-4499, hsa-miR-4721, hsa-miR-130a-3p, hsa-miR-8082, hsa-miR-526b-5p, hsa-miR-4673, hsa-miR-520e-3p, hsa-miR-323b-3p, hsa-miR-1257, hsa-miR-3925-5p, hsa-miR-4728-5p,
hsa-miR-3665, hsa-miR-143-3p, hsa-miR-484, hsa-miR-103a-3p, hsa-miR-324-5p, hsa-miR-4677-5p, hsa-miR-7156-5p, hsa-miR-7845-5p, hsa-miR-219b-3p, hsa-miR-15b-5p, hsa-miR-373-3p, hsa-miR-192-5p, hsa-miR-375-3p, hsa-miR-3972, hsa-miR-4418, hsa-miR-4267, hsa-miR-4463, hsa-miR-16-5p, hsa-miR-548at-5p, hsa-miR-129-5p, hsa-miR-3679-3p, hsa-miR-4668-3p, hsa-miR-4755-3p, hsa-miR-6739-3p, hsa-miR-5571-5p,
hsa-miR-548g-5p, hsa-miR-10b-5p, hsa-miR-25-3p, hsa-miR-744-3p, hsa-miR-4475, hsa-miR-3666, hsa-miR-1468-3p, hsa-miR-3682-5p, hsa-miR-30c-5p, hsa-miR-130b-3p, hsa-miR-4764-3p, hsa-miR-9500, hsa-miR-302b-3p, hsa-miR-5685, hsa-miR-5006-5p, hsa-miR-4747-5p, hsa-miR-4318, hsa-miR-1267, hsa-miR-495-3p, hsa-miR-150-5p, hsa-miR-302c-3p, hsa-miR-4708-5p, hsa-miR-181a-5p, hsa-miR-520c-3p, hsa-miR-4762-5p,
hsa-miR-19a-3p, hsa-miR-377-3p, hsa-miR-548p, hsa-miR-520b-3p, hsa-miR-6088, hsa-miR-4309, hsa-miR-4693-5p, hsa-miR-1-5p, hsa-miR-6828-5p, hsa-miR-4684-3p, hsa-miR-2116-5p, hsa-miR-6787-3p, hsa-miR-152-3p, hsa-miR-24-3p, hsa-miR-4770, hsa-miR-548f-5p, hsa-miR-545-3p, hsa-miR-5698, hsa-miR-548v, hsa-miR-23b-3p, hsa-miR-302e, hsa-miR-5196-5p, hsa-miR-8055, hsa-miR-509-3-5p, hsa-miR-3135b,
hsa-miR-2116-3p, hsa-miR-509-5p, hsa-miR-548e-5p, hsa-miR-3194-3p, hsa-miR-3198, hsa-miR-550b-2-5p, hsa-miR-6829-5p, hsa-miR-485-5p, hsa-miR-621, hsa-miR-1914-5p, hsa-miR-7515, hsa-miR-149-3p, hsa-miR-151a-3p, hsa-miR-4430, hsa-miR-302a-3p, hsa-miR-382-5p, hsa-miR-148b-3p, hsa-miR-4690-3p, hsa-miR-4423-5p, hsa-miR-30e-5p, hsa-miR-301a-3p, hsa-miR-1226-5p, hsa-miR-148a-3p, hsa-miR-4274, hsa-miR-143-5p,
hsa-miR-504-3p, hsa-miR-367-5p, hsa-miR-3925-3p, hsa-miR-320e, hsa-let-7e-5p, hsa-miR-520d-3p, hsa-miR-548x-5p, hsa-miR-4753-3p, hsa-miR-372-3p, hsa-miR-130b-5p, hsa-miR-219a-2-3p, hsa-miR-324-3p, hsa-miR-6808-5p, hsa-miR-10a-5p, hsa-miR-6514-5p, hsa-miR-6762-3p, hsa-miR-6797-5p, hsa-miR-298, hsa-miR-766-3p, hsa-miR-296-3p, hsa-miR-22-5p, hsa-miR-1227-3p, hsa-miR-532-3p, hsa-miR-892a, hsa-miR-30a-5p,
hsa-miR-6785-5p, hsa-miR-4257, hsa-miR-4273, hsa-miR-3657, hsa-miR-3158-5p, hsa-let-7i-5p, hsa-miR-6840-3p, hsa-miR-6893-5p, hsa-miR-561-3p
